# motile cilium

Organism: Xenopus tropicalis
Source: Gene Ontology annotations
Aspect: cellular component
Evidence codes: IBA biological aspect of ancestor; IEA electronic annotation; ISS sequence or structural similarity

A cilium which may have a variable arrangement of axonemal microtubules and also contains molecular motors. It may beat with a whip-like pattern that promotes cell motility or transport of fluids and other cells across a cell surface, such as on epithelial cells that line the lumenal ducts of various tissues; or they may display a distinct twirling motion that directs fluid flow asymmetrically across the cellular surface to affect asymmetric body plan organization. Motile cilia can be found in single as well as multiple copies per cell.

Genes annotated directly (3):
- cfap300 (cilia and flagella associated protein 300): located in, ISS
- drc7 (dynein regulatory complex subunit 7): located in, IEA | is active in, IBA
- ropn1l (rhophilin associated tail protein 1-like): located in, IEA | is active in, IBA

Genes annotated directly: located in, IEA (30):
dnah1, morn5, dnah3, dld, cibar1, rsph10b, cfap45, odf2, spag6, dnah12, dnajb13, dnaaf11, cfap20dc, LOC100145115, LOC100488188, drc4, sord, stard15, LOC100490346, dnaaf19, rsph1, dnah7, stard10, cfap36, wdr19,
ccdc181, ift88, cfap251, dnah2, scnn1a

Genes annotated directly: is active in, IBA (9):
- arl13b (ARF like GTPase 13B)
- bbs2 (Bardet-Biedl syndrome 2)
- cep20 (centrosomal protein 20)
- cfap161 (cilia and flagella associated protein 161)
- cfap20 (cilia and flagella associated protein 20)
- cfap70 (cilia and flagella associated protein 70)
- ift46 (intraflagellar transport 46)
- iqub (IQ motif and ubiquitin domain containing)
- mns1 (meiosis specific nuclear structural 1)

Further genes annotated to more specific terms (42):
abhd2 adgb ak8 cep164 cfap221 cfap61 cfap65 cfap69 dnah10 dnah11 dnah5 dnah9 drc8 iqcg LOC100488102 LOC100489248 LOC100490189 LOC100493511 LOC100496251 LOC100497531 LOC101730880 LOC101730911 LOC101734221 LOC105946870 LOC105947023
LOC116408257 LOC116409496 LOC116409788 LOC116410516 LOC116411000 ptchd3 rsph9 saxo2 spaca9 spef2 tacr1 tacr3 tekt3 tekt4 ttc29 ttll3 XB5950141

Identifier: GO:0031514
Synonyms: motile cilia
Parent terms: is a cilium
Child terms with annotated genes: 9+2 motile cilium (51)
